Organism: Homo sapiens
Source: miEAA, NPInter mature

microRNAs (13):
hsa-miR-324-3p, hsa-miR-1911-3p, hsa-miR-4271, hsa-miR-152-3p, hsa-miR-1909-3p, hsa-miR-873-5p, hsa-miR-491-3p, hsa-miR-593-3p, hsa-miR-1915-3p, hsa-miR-3130-3p, hsa-miR-98-5p, hsa-miR-1207-3p, hsa-miR-1321

microRNA set: TBC1D10C
